# lumbar vertebral cartilage condensation

Organism: Mus musculus
Source: Alliance of Genome Resources curated wild-type expression
Aspect: anatomical structure

Genes expressed here (17):
- Hoxd4 (homeobox D4): (TS20, RNA in situ) PMID:2576400
- C1qtnf3 (C1q and tumor necrosis factor related protein 3): (TS21, RNA in situ) PMID:11071891
- Col2a1 (collagen, type II, alpha 1): (TS19, RNA in situ) PMID:17477400; (TS20, RNA in situ) PMID:9242489
- En1 (engrailed 1): (TS20, RNA in situ) PMID:2908202
- Hoxc6 (homeobox C6): (TS20, RNA in situ) PMID:2458223
- Hoxc11 (homeobox C11): (TS20, RNA in situ) PMID:9510030; (TS21, RNA in situ) PMID:9510030
- Hoxa4 (homeobox A4): (TS20, RNA in situ) PMID:2576400
- Scube2 (signal peptide, CUB domain, EGF-like 2): (TS22, RNA in situ) PMID:21822616
- Gata6 (GATA binding protein 6): (TS20, RNA in situ) PMID:18191120
- Hoxb4 (homeobox B4): (TS20, RNA in situ) PMID:2576400
- Anxa5 (annexin A5): (TS21, immunohistochemistry) PMID:11731255
- Fam91a1 (family with sequence similarity 91, member A1): (TS23, RNA in situ) PMID:21267068
- Hoxa10 (homeobox A10): (TS20, RNA in situ) PMID:1358593
- Arf4 (ARF GTPase 4): (TS23, RNA in situ) PMID:21267068
- Emilin3 (elastin microfibril interfacer 3): (TS21, immunohistochemistry) PMID:14706625
- Foxa3 (forkhead box A3): (TS21, RNA in situ) PMID:8187630
- Scube3 (signal peptide, CUB domain, EGF-like 3): (TS23, RNA in situ) PMID:17258941

Further genes annotated to more specific terms (11):
Bmper, Cdh2, Chrd, Hoxa5, Hoxb6, Hoxc10, Hoxc5, Hoxc9, Hoxd8, Hoxd9, Pax1

Identifier: EMAPA:17675
Parent terms: is a vertebral cartilage condensation; part of axial skeleton lumbar region
Child terms with annotated genes: L1 vertebral cartilage condensation (8); L2 vertebral cartilage condensation (7); L3 vertebral cartilage condensation (7); L4 vertebral cartilage condensation (9); L5 vertebral cartilage condensation (9); L6 vertebral cartilage condensation (6)
